Organism: Mus musculus
Source: MSigDB 2026.2.Mm, Mammalian Phenotype Ontology

Members (11):
Abl1, Adam17, Chuk, Dhrs7b, Fzd4, Ip6k2, Jam3, Nos1, Pdgfra, Sqstm1, Sulf2

Gene set: MP_ENLARGED_ESOPHAGUS
increased size of the part of the digestive canal through which food passes from the pharynx to the stomach
Exact source: MP:0004545
